Organism: Rattus norvegicus
Source: Gene Ontology annotations
Aspect: biological process
Evidence codes: IBA biological aspect of ancestor; IEA electronic annotation; ISO sequence orthology; ISS sequence or structural similarity

Genes annotated directly (18):
- Rrs1 (regulator of ribosome synthesis 1): involved in, IBA; ISO
- Heatr3 (HEAT repeat containing 3): involved in, IBA; IEA; ISO
- Afg2b (AAA ATPase AFG2B): involved in, ISS; IEA; ISO
- Wdr12 (WD repeat domain 12): involved in, IEA
- Zfp622l1 (zinc finger protein 622 like 1): involved in, IBA; IEA
- Zfp622 (zinc finger protein 622): involved in, ISS; IBA; IEA; ISO
- Sdad1 (SDA1 domain containing 1): involved in, IEA; IBA
- Pes1: involved in, IEA
- Rpl14 (ribosomal protein L14): involved in, IBA; ISO
- Tex54 (testis expressed 54): involved in, IEA; IBA
- Nle1 (notchless homolog 1): acts upstream of or within, ISO
- Npm1 (nucleophosmin 1): acts upstream of or within, ISO | involved in, IBA; IEA
- Afg2a (AAA ATPase AFG2A): involved in, IBA; IEA; ISO
- Bop1: acts upstream of or within, ISO | involved in, IEA; ISO
- Rpl35a (ribosomal protein L35A): involved in, IBA; ISO
- Gtf3a (general transcription factor III A): involved in, ISS; ISO
- Gtpbp4 (GTP binding protein 4): involved in, ISS; IBA; ISO
- Eif6 (eukaryotic translation initiation factor 6): involved in, IEA

Genes annotated directly: involved in, IBA (15):
- AABR07025089.1
- AABR07055527.1
- Ebna1bp2 (EBNA1 binding protein 2)
- LOC134486984
- Mrto4 (MRT4 homolog, ribosome maturation factor)
- Nip7 (nucleolar pre-rRNA processing protein NIP7)
- Noc2l (NOC2-like nucleolar associated transcriptional repressor)
- Nop16 (NOP16 nucleolar protein)
- Rpl14l2 (ribosomal protein L14 like 2)
- Rpl35al5 (ribosomal protein L35A like 5)
- Rpl35al6 (ribosomal protein L35A like 6)
- Rpl35al7 (ribosomal protein L35A like 7)
- Rpl35al8 (ribosomal protein L35A like 8)
- Rsl24d1 (ribosomal L24 domain containing 1)
- Surf6 (surfeit 6)

Genes annotated directly: involved in, IEA; ISO (6):
Nop2, Wdr74, Lto1, Airim, Pak1ip1, Cinp

Genes annotated directly: involved in, ISO (8):
- Malsu1
- Nvl (nuclear VCP-like)
- Rpf2 (ribosome production factor 2 homolog)
- Rpl11 (ribosomal protein L11)
- Rpl26 (ribosomal protein L26)
- Rpl5 (ribosomal protein L5)
- Rpl7 (ribosomal protein L7)
- Tma16 (translation machinery associated 16 homolog)

Further genes annotated to more specific terms (50):
- AABR07007121.1
- AABR07049918.1
- AC128901.1
- Brix1 (biogenesis of ribosomes BRX1)
- Ddx28 (DEAD-box helicase 28)
- Ddx55 (DEAD-box helicase 55)
- Dhx30 (DExH-box helicase 30)
- ENSRNOG00000064315
- ENSRNOG00000069707
- Fastkd2 (FAST kinase domains 2)
- Ftsj3 (FtsJ RNA 2'-O-methyltransferase 3)
- Gtpbp10 (GTP binding protein 10)
- Gtpbp6 (GTP binding protein 6)
- Gtpbp8 (GTP binding protein 8)
- Las1l (LAS1-like, ribosome biogenesis factor)
- LOC120093238 (60S ribosomal protein L35-like)
- LOC120097744 (60S ribosomal protein L37-like)
- LOC134478854
- LOC134483817
- LOC134486107
- Mak16 (MAK16 homolog)
- Mdn1 (midasin AAA ATPase 1)
- Mief1 (mitochondrial elongation factor 1)
- Mrm2 (mitochondrial rRNA methyltransferase 2)
- Mrm3 (mitochondrial rRNA methyltransferase 3)
- Mterf4 (mitochondrial transcription termination factor 4)
- Mtg1 (mitochondrial ribosome-associated GTPase 1)
- Mtg2 (mitochondrial ribosome-associated GTPase 2)
- Ndufab1 (NADH:ubiquinone oxidoreductase subunit AB1)
- Nol9 (nucleolar protein 9)
- Nop53 (NOP53 ribosome biogenesis factor)
- Nsa2 (NSA2 ribosome biogenesis factor)
- Nsun2 (NOP2/Sun RNA methyltransferase 2)
- Nsun4 (NOP2/Sun RNA methyltransferase 4)
- Rbm34 (RNA binding motif protein 34)
- Rcc1l (RCC1 like)
- Rpf1 (ribosome production factor 1)
- Rpl10l (ribosomal protein L10 like)
- Rpl24 (ribosomal protein L24)
- Rpl35 (ribosomal protein L35)
- Rpl35l1 (ribosomal protein L35 like 1)
- Rpl35l2 (ribosomal protein L35 like 2)
- Rpl37 (ribosomal protein L37)
- Rpl37l1 (ribosomal protein L37-like 1)
- Rpl37l4 (ribosomal protein L37 like 4)
- Rpl7a (ribosomal protein L7A)
- Rpl7l1 (ribosomal protein L7-like 1)
- Rrp15 (ribosomal RNA processing 15 homolog)
- Tufm (Tu translation elongation factor, mitochondrial)
- Urb1 (URB1 ribosome biogenesis factor)

GO term: ribosomal large subunit biogenesis
A cellular process that results in the biosynthesis of constituent macromolecules, assembly, and arrangement of constituent parts of a large ribosomal subunit; includes transport to the sites of protein synthesis.
Identifier: GO:0042273
Synonyms: ribosomal large subunit biogenesis and assembly
Parent terms: is a ribonucleoprotein complex biogenesis; part of ribosome biogenesis
Child terms with annotated genes: ribosomal large subunit assembly (31); maturation of LSU-rRNA (37)
